Set: TG(15:0/18:1(11Z)/20:4(8Z,11Z,14Z,17Z))
Species: Homo sapiens
Database: Harmonizome dataset HMDB Metabolites of Enzymes
Link: http://www.hmdb.ca/metabolites/HMDB43245
Set type: metabolite
Association: protein-metabolite associations by manual literature curation
Measurement: association by literature curation

Genes (34):
LIPE MOGAT3 PNLIPRP2 CPT1B APOC3 CD36 CEL APOE CPT2 APOA4 LPL PNPLA3 APOA1 LIPG CETP PNLIP APOB PLB1 SLC27A1 LIPA MTTP PNLIPRP1 MOGAT1 MOGAT2 CES1
DGAT1 MGLL P4HB LIPF CPT1A APOA5 PNPLA4 DGAT2 LIPC
